# negative regulation of cytotoxic T cell degranulation

Organism: Rattus norvegicus
Source: Gene Ontology annotations
Aspect: biological process
Evidence codes: ISO sequence orthology; ISS sequence or structural similarity

Any process that stops, prevents, or reduces the rate of cytotoxic T cell degranulation.

Genes annotated directly (2):
- Nckap1l (NCK associated protein 1 like): involved in, ISO
- Ceacam1 (CEA cell adhesion molecule 1): involved in, ISS; ISO

Identifier: GO:0043318
Synonyms: down regulation of cytotoxic T cell degranulation; down-regulation of cytotoxic T cell degranulation; downregulation of cytotoxic T cell degranulation; negative regulation of cytotoxic T cell granule exocytosis; negative regulation of cytotoxic T lymphocyte degranulation; negative regulation of cytotoxic T lymphocyte granule exocytosis
Parent terms: is a negative regulation of T cell mediated cytotoxicity; is a negative regulation of leukocyte degranulation; is a regulation of cytotoxic T cell degranulation
Regulates: negatively regulates cytotoxic T cell degranulation
